Organism: Saccharomyces cerevisiae S288C
Source: Gene Ontology annotations
Aspect: cellular component
Evidence codes: IBA biological aspect of ancestor

Genes annotated directly (1):
- RAD28 (Rad28p): part of, IBA

GO term: Ddb1-Ckn1 complex
A heterodimeric nucleotide-excision repair complex that is involved in transcription-coupled repair. The subunits are known as Ddb1 and Ckn1 in S. pombe; Ddb1 contains a motif called the DDB-box that interacts with adaptor proteins for DDB1/cullin 4 ubiquitin ligases.
Identifier: GO:0070912
Parent terms: is a nucleotide-excision repair complex
